Structure: vestibulocochlear nerve vestibular component
Species: Mus musculus
Database: Alliance of Genome Resources curated wild-type expression
Identifier: EMAPA:17803
Parent terms: part of vestibulocochlear nerve
Aspect: anatomical structure

Genes expressed here (3):
- Ccdc50 (coiled-coil domain containing 50): (TS25, immunohistochemistry) PMID:17503326; (TS27, immunohistochemistry) PMID:17503326
- Nefm (neurofilament, medium polypeptide): (TS21, immunohistochemistry) PMID:8951055
- Plxna1 (plexin A1): (TS24, immunohistochemistry) PMID:11241833
